Transcription factor: Ehmt1 (euchromatic histone methyltransferase 1)
Species: Mus musculus
Database: TFLink, small- and large-scale evidence

Targets (1):
Ccnd1
